UDP-N-acetylglucosamine-lysosomal-enzyme N-acetylglucosaminephosphotransferase activity
Rattus norvegicus, Gene Ontology annotations

Catalysis of the reaction: UDP-N-acetyl-D-glucosamine + lysosomal-enzyme D-mannose = UMP + lysosomal-enzyme N-acetyl-D-glucosaminyl-phospho-D-mannose.

Identifier: GO:0003976
Parent terms: is a phosphotransferase activity, for other substituted phosphate groups
Aspect: molecular function
Evidence codes: IBA biological aspect of ancestor; IDA direct assay; IEA electronic annotation; ISO sequence orthology

Genes annotated directly (3):
- Gnptg (N-acetylglucosamine-1-phosphate transferase subunit gamma): contributes to, IDA PMID:9890884
- Dpagt1 (dolichyl-phosphate N-acetylglucosaminephosphotransferase 1): enables, IEA; ISO
- Gnptab (N-acetylglucosamine-1-phosphate transferase subunits alpha and beta): enables, IEA; IBA; ISO
